germinal center formation
Rattus norvegicus, Gene Ontology annotations

The process in which germinal centers form. A germinal center is a specialized microenvironment formed when activated B cells enter lymphoid follicles. Germinal centers are the foci for B cell proliferation and somatic hypermutation.

Identifier: GO:0002467
Parent terms: is a adaptive immune response based on somatic recombination of immune receptors built from immunoglobulin superfamily domains; is a anatomical structure formation involved in morphogenesis
Aspect: biological process
Evidence codes: IEA electronic annotation; ISO sequence orthology; ISS sequence or structural similarity

Genes annotated directly (3):
- Klhl6 (kelch-like family member 6): involved in, IEA; ISO
- Adam17 (ADAM metallopeptidase domain 17): involved in, ISO
- Mef2c (myocyte enhancer factor 2C): involved in, ISS; ISO

Genes annotated directly: acts upstream of or within, ISO (5):
Bcl6, Spag6l, Bcl3, Nfkb2, Unc13d
